GO term: regulation of mitotic cytokinesis
Species: Sus scrofa
Database: Gene Ontology annotations
Description: Any process that modulates the frequency, rate or extent of mitotic cytokinesis.
Identifier: GO:1902412
Synonyms: regulation of cytokinesis after mitosis
Parent terms: is a regulation of cytokinesis
Regulates: regulates mitotic cytokinesis
Child terms with annotated genes: regulation of mitotic cytokinetic process (6); positive regulation of mitotic cytokinesis (7)
Aspect: biological process
Evidence codes: IBA biological aspect of ancestor; IEA electronic annotation

Genes annotated directly (3):
- ANKRD53 (ankyrin repeat domain 53): involved in, IEA; IBA
- DCDC1 (doublecortin domain containing 1): involved in, IEA; IBA
- MAP9 (microtubule associated protein 9): involved in, IBA; IEA

Further genes annotated to more specific terms (7):
- WNK1 (WNK lysine deficient protein kinase 1)
- NUP62 (nucleoporin 62)
- RAB11FIP3 (RAB11 family interacting protein 3)
- RAB11A (RAB11A, member RAS oncogene family)
- ARF6 (ADP ribosylation factor 6)
- EXOC7 (exocyst complex component 7)
- KIF20B (kinesin family member 20B)
